# GO0018963 phthalate metabolic process

Organism: Rattus norvegicus
Source: miEAA, miRWalk GO mature

microRNAs (1):
rno-let-7d-5p
